Organism: Danio rerio
Source: FishEnrichr library GO Biological Process GeneRIF Predicted zscore
Set type: genes predicted for the term from their co-expression with genes already linked to it

Genes (74):
ihhb, slit3, sparc, spry4, hes1, mkxa, ascl1a, enpp1, notch3, net1, nog2, loxl3b, nes, igfbp3, cldn5a, bmp3, serpine1, rasl11b, abcc6a, agr2, crabp2a, col11a2, col10a1a, mdka, spns2,
sulf1, ntn1b, edn1, shha, col9a1b, six1b, her12, myod1, ltbp3, sema3d, srgap2, klf6a, fgfr3, robo4, cav1, sdc2, tbx2a, hoxd4a, musk, ascl1b, id3, neurog1, shhb, crb3a, ccndx,
atoh8, atf6, tgfb1a, yap1, smad9, plod1a, mafba, dusp6, rpl36, col2a1a, cav3, wnt16, egf, her2, rpl22, cyp26b1, jam3b, smad1, sfrp5, entpd5a, scube1, dld, fzd8a, ccdc80

Set: neural precursor cell proliferation (GO:0061351)
